# phagophore assembly site membrane (GO:0034045)

Organism: Mus musculus
Source: miEAA, GO Annotations indirect mature

microRNAs (20):
mmu-miR-26a-5p, mmu-miR-693-5p, mmu-miR-425-5p, mmu-miR-324-3p, mmu-miR-3059-5p, mmu-miR-3064-3p, mmu-miR-335-3p, mmu-miR-17-5p, mmu-miR-301b-3p, mmu-miR-20a-5p, mmu-miR-149-5p, mmu-miR-297a-5p, mmu-miR-223-3p, mmu-miR-15a-5p, mmu-miR-3058-5p, mmu-miR-214-3p, mmu-miR-3105-5p, mmu-miR-665-3p, mmu-miR-377-3p, mmu-miR-342-3p
